# Mansc1

Organism: Mus musculus
Source: miEAA, miRTarBase mature

microRNAs (3):
mmu-miR-297a-5p, mmu-miR-3059-5p, mmu-miR-742-3p
